pattern specification process (GO:0007389)
Rattus norvegicus, miEAA, GO Annotations indirect mature

microRNAs (5):
rno-miR-200a-3p, rno-miR-200b-3p, rno-miR-200c-3p, rno-miR-30b-5p, rno-miR-429
